# ZNF792 (zinc finger protein 792) (part 3 of 3)

Organism: Homo sapiens
Source: GTRD 20.06
Method: at least one ChIP-seq meta-cluster of the factor in the promoter, -1000 to +100 bp from the transcription start site

Bound genes, continued:
CEPT1, CPNE8, ATG7, RTN4, CCDC69, TDRD3, PORCN, ACSM1, SNORC, ANG, CXCL17, DENND3, RANBP1, WDR20, RPL34-DT, TMEM135, ECE2, FAM111B, PLA2G4E-AS1, AC242426.2, FNDC3A, RBL1, PPIL3, CAPRIN1, GPAT4,
PIGL, TSPAN10, CDC25B, NAGK, CCDC150, CCDC9B, USP14, RFFL, HNRNPL, YIF1B, ZFR, TSSC4, PLEKHO2, MGAT5, RIPK4, SNORD84, ENSG00000267174, GNB1L, LINC00667, TUBB2A, ALG3, RRP12, LLPH-DT, NUP58, HEMK1,
TLCD3B, BCL2L2, ZCCHC10, ARFGAP2, MIR4453HG, RAP1GAP, URB2, AC073957.1, UBE2O, TNFSF4, ERI2, FBXO17, CIB4, EPCIP-AS1, TRPC4AP, AHI1-DT, NUP188, STK17A, SH3BGR, WSB1, MIR378D2HG, GPX1, TIMM23, MIS18A-AS1, CLPP,
ATP6V0A1, TMEM37, CRBN, TANC1, ENSG00000238164, KHNYN, PPP1R14B, RPL36AL, LINC00479, TRNP1, COMTD1, SMIM15, PNPT1, EZR, LOC124909425, AP000347.2, LATS2, PRDM2, SLC4A7, LINC00485, LAMP2, COPB1, GPNMB, TPD52L1, DNAJC3,
RFXANK, CCDC112, ZMIZ1-AS1, USP19, OXTR, ERMP1, MROH8, ANO8, JMJD4, RAD23B, MAB21L3, ENSG00000231988, SLC71A2, PPP5C, CAMTA1, FCAMR, APBB2, RBMS1, NUP43, ZNF202, PHLDA3, IL6ST, SNAPC4, TUT7, ZKSCAN1,
FLT3LG, PIGF, TRAM1, VTRNA1-2, DUSP14, ENTREP3, RPL35AP17, ENSG00000272086, NUDCD2, AL359182.1, RABGEF1, CALM1, OSGIN1, SCAMP3, HMGN4, CSNK1A1, RHOT1, PAICS, G6PC3, RNF130, ENSG00000171570, NT5C2, RPL35, ISL2, SBDS,
KIAA1191, GARS1, BTAF1, ADK, GATA4, MTREX, POFUT3, IRS1, DHRS2, AC068473.5, SRSF3, ANKRD12, NAA60, ZNF253, IQGAP2, CCDC18, TBK1, SORT1, ENSG00000272888, GPT2, SELENOK, ACSS2, AC012368.1, DYRK4, TBC1D8-AS1,
B3GNT2, TMEM51, ADAM11, TPT1, EDC4, ENSG00000271443, ZNF503, PDK4, ZC3H13, ZBTB5, YJU2, EIF4EBP2, SLC5A3, LOC124905134, LPCAT4, SMPD2, TAF6, BPNT1, RUFY2, HEATR5A-DT, SHMT1, ITPR1-DT, KCTD5, SMAD3-AS1, ENSG00000246263,
SLC38A4-AS1, FZD1, TUBE1, SHFL, YPEL1, AC078850.2, ZNF687-AS1, STC2, BLOC1S6, ZNF775, SLC22A31, ENSG00000223398, TONSL, HMGN3, MYO15B, TTC14-DT, LINC02275, DEK, CITED2, TOR4A, AP3S2, IFI6, TRMT10C, ELL3, SAV1,
ICAM1, CNBD2, SERTAD2, MCM4, UTP3, E2F1, NQO1-DT, ABHD17A, PLSCR4, MUS81, TMEM70, FARP2, FRG1CP, ITIH1, DNAJC30, TIMM8A, DHDDS, MRFAP1, ZNF821, MTX3, C15orf40, CNIH2, TIGD6, GTF2H3, CORO1A,
SLC25A40, REPS1, THAP1, SNAP23, RBM18, SLC30A6-DT, ZSWIM4, HERC3, TENT5A, C1orf56, GNPNAT1, TPRG1, CASTOR3P, ARFGEF2, PAQR7, THUMPD3, AC012485.1, MFSD6, SLC25A5-AS1, AL049874.3, MKKS, PDXDC2P-NPIPB14P, SRD5A1, RN7SK, MAP3K3,
EOLA1, NDFIP2, HSPA1B, SIGMAR1, BAIAP2, LINC02482, TMEM14B-DT, USP15, SRSF2, AKAP1-DT, TIMM22, EPN1, TRIP4, MYO1B, ENSG00000248740, CSNK1D, KIFAP3, VTRNA1-1, ITPRIPL2, CCDC40, ANXA5, SLC28A1, AL021578.1, AC025048.1, PRND,
BOLA3-DT, ENSG00000261431, KDELR1, SOCS7, ARPP19, ENSG00000280151, SNHG12, AL356310.1, RAB42, ENSG00000277599, CYB561D1, STMP1, BKGD, CKAP5, ENSG00000271380, CARMIL2, AC135050.5, HERC2P2, ESRP2, RBM23, PLAG1, PDE8A, ADGRB3, PBRM1, DDX11,
AC244453.2, IDH3B, NDOR1, AC118553.1, FBXO3, ENSG00000249141, DFFB, PKLR, HEMK2, NRBP1, RNVU1-28, C2orf68, TMEM184A, ASB6, SAMD4B, WASH2P, HRH3, SELENOOLP, LTAP1, CASP10, NUB1, CYP1A1, TARS3, CUL7, MYL12A,
ENSG00000259164, ACTR1B, NLRP12, AL023806.1, SLC39A1, MSANTD4, NAGPA, AC027644.3, LSAMP, WDR76, RPL4, AC132872.3, DAP-DT, LINC01484, EXTL3, BUD13, FZD4, POLE, DNAAF8, AL359878.1, HIPK1, ENSG00000260498, STXBP2, SETD3, ENGASE,
CHRND, SELENOH, ENSG00000268858, ZPR1, CEMP1, ENSG00000274562, ATP6V1B2, MTIF2, MRPS31P5, PHACTR4, PRPF31, LINC03146, CDC37, NFXL1, ZC4H2, METTL14, TSLIG3B, HS3ST2, POLR3E, MIF4GD, ENSG00000227028, SF3A1, EPC1, LYPLA2, NUFIP1,
AC107884.2, SORD, MARCHF9, ENSG00000250222, PCLAF, EHHADH, INHBE, CCNJL, PNP, SUCLG2, SLC25A13, PRDM8, F7, TCP1, ENSG00000254860, ENSG00000230570, TMBIM6, AGFG1, FA2H, RLIG1, ENSG00000228327, KBTBD6-DT, PSRC1, ENSG00000255254, TVP23B,
LOC124907890, SCFD1, INTS4, MIF4GD-DT, CPPED1, ZRANB2, ANXA2, PHAF1, ENSG00000266973, RPL32P27, GFM2, CCDC157, H4C8, MCM8, CARS1, RPS15A, GRK4, LIMS1, LINC01849, AL590714.1, DCLRE1B, TOB1-AS1, STARD5, SFT2D3, RHOA,
IGFL4, ENSG00000271853, PATL2, SNX4, SHCBP1, GIN1, DNAJB6, PTPN1, ENSG00000258999, ZNF786, CD99P1, ZNRF1, ZNF416, BLOC1S4, BZW1-AS1, PHKG2, CFAP43, OXA1L-DT, DIS3L2, KYAT1, NPRL3, ATAD2, EPHB4, AIDA, MRPL35,
BICRA-AS2, LOC102723834, ZCRB1, MASP1, NLGN2, RPS8, MARF1, UBA3, ENSG00000277072, MALAT1, CYB5R4, SNORA78, FBXL17, ANKRD34C-AS1, ENSG00000228274, WNT2B, BRCA1, TMEM123, WWC3, ARHGEF17, SNORD59A, CTBP1-DT, TSC22D1, TIMP2, CFAP54,
P3H2, ACSM2B, NACA4P, INPP5K, ENSG00000227775, TFRC, ARHGAP4, PRKCZ, PLXNA2, TNFRSF10D, MYSM1, ZSWIM1, ILF3, WDR47, SNORD104, PPP2R5C, ZNF451, MRPS31, TMEM250, ELMO2, RABEPK, ENSG00000266824, ZIM2, ENSG00000271099, COG5,
TP53RK, CTDP1, AKR1C3, ENSG00000259943, DROSHA, RABL2B, INCENP, TMEM179B, ENSG00000283189, STAG3L5P, CHST15, METAP1D, TM7SF3, PRKCE, COPS2, RGS14, PELP1, NHLRC3, FTO, FZD9, MAPKAP1, CDC26, IDH1, B4GALT7, ADAM15,
LINS1, SIAH2, PLAGL2, AIRIM, REPIN1, RAE1, DONSON, GREB1, LANCL1, ARMC5, DHRS3, ZMAT3, LRP12, BRPF1, ENSG00000279602, TTPAL, CENPC, RAB22A, PIGC, CEP112, HMOX2, HSPA5, HTD2, SKA3, ENSG00000273015,
TCEA1, PALM, GGA2, SUCLA2-AS1, RN7SL741P, LOC105370103, CGRRF1, NEURL2, LRCH3, EEF2KMT, AL135905.1, GNPDA1, POM121, ZNF782, IZUMO4, DZIP3, TMEM87B, AC068205.2, ENSG00000262481, TRAF1, TRA2B, TTC38, ENSG00000279901, SLC25A29, XPO6,
MIX23, TDP1, SSR4P1, PXT1, SLC30A5, BICRA, SCARB2, RBBP5, LASP1, ENSG00000283635, GABARAPL1, ATP6V1E1, SAMD10, VPS35, RIOK2, ALKBH6, LOC101926907, SMARCA1, MIMS1, UBAC2-AS1, JAK1, SNRPD1, ENSG00000279048, DNAJB1, SEMA3D,
EMBP1, PACSIN3, THBS4, SPTBN1, FAM13B, MRPS15, CCAR1, TRIM39, CFAP65-AS1, AC018521.2, ENSG00000185168, PTGES2, MANBA, TTLL5, ENSG00000262772, RIDA, BSX, AL136115.1, RIOX1, CTNNA1, MKRN1, RFX4, CDK4, KAT8, PPCDC,
CDK6-AS1, DGKE, SNRNP25, MARCHF7, SLC38A9, STK25, SNHG1, CUL9, SARS2, RELL2, SOS1, HSDL2, ACACA, MRPL10, NOCT, ST20, EP300-AS1, TTC27, EP400, LDHD, NOP58, CCSAP, KARS1, TMEM201, IGLV6-57,
ID3, ADIPOR1, HDAC2, HSDL1, RELA, ANXA7, BAG2, BAZ2A, AP002761.4, CSNK1G3, ZFPL1, LOC124904795, PFKL, VAMP4, ESCO1, SRP9, MRPL51, SMYD4, TMED5, STK36, SLC29A1, RBM4B, NPPB, TIMM9, RWDD1,
FMNL2, MSL2, RND2, SNORD60, UBA52, MTSS2, DOCK4, AC090607.5, TIPE1, GOLGA5, PSMD7-DT, RAB10, ENSG00000273432, OSBPL9, METAP1, TMEM191A, TOMM6, SESN1, HSPA1L, MTHFD2L, RTEL1, WSB2, LEPROT, SNRPN, FHIP1A-DT,
ATXN2, SDSL, TEX14, ENSG00000225727, HNRNPUL2-BSCL2, EPCAM, RPS24, DDX59, ENSG00000228265, CHDH, RRP15, ENSG00000226803, SKIL, E2F2, FGA, SULT2A1, B4GALNT1, H3C10, SRSF10, KIAA0513, AC123595.2, PKP4-AS1, EPRS1, TTYH1, EEF1AKMT2,
CEACAM1, AMER3, SLC38A1, ANKRD34A, ABCB10, MAEA, ENSG00000264488, TCTA, COQ10A, ENSG00000278144, SNX10-AS1, AC092120.1, FADS1, SCRT1, CDCA4, RAVER1, METTL9, GATB, ARPC5, AC002128.2, ENSG00000255136, ZNF426-DT, MEAF6, AAAS, ANP32B,
DTNA, MIR4458HG, ENSG00000139323, TIMMDC1, MORN1, CHMP1A, NDUFS3, SUGP1, SPPL2B, SMAD4, PITX1-AS1, ENSG00000237980, LOC124900476, ANKRD1, UBE2W, DDX11-AS1, BROX, KDM1A, UBE2G1, TAF7, ATXN7L1, PIGB, THOC3, GPBP1L1, ZNF529-AS1,
COPA, PPWD1, AL392046.1, FOXN3, PRRT1B, LENG8-AS1, NEK4, DUSP16, PPP1R3C, SMARCD2, CDYL-AS1, GET3, BTK, TCF12, ZYG11B, L3HYPDH, PRNP, ENSG00000253196, RPLP1, RTEL1-TNFRSF6B, EPM2A, TUT4, ASXL2, AMDHD1, ZNF296,
FAIM, LINC01101, UNC50, KPNA5, MRPL13, THOC5, TTLL11, AIMP1, ENSG00000226242, KSR1, ENSG00000249540, NUP54, POT1, TK1, PAFAH1B2, RAB27A, NRIP1, SPON2, B3GALNT2, SLC2A4, PPP1R12B, ARIH2OS, SCN2A, ATF3, NCAPD3,
P2RX6, ENSG00000283619, RBM15B, C1orf35, AP001178.1, KRT18, AP3M1, PINX1, CLUH, MRPL52, POLR2J4, SYT17, MTA2, DNAJC24, KIF27, DCAF16, INKA2, DOCK7, SMG8, KLHL20, CDNF, RERGL, AP4E1, ENSG00000120709, CRTC2,
NPLOC4, IGF2R, CCDC12, ENSG00000271040, BBOX1, SRD5A3-AS1, GPR160, LOC388282, RC3H1-DT, ENSG00000228144, CYP4V2, MBD1, POLR1F, DDAH2, KCNC1, AC074327.1, SPMIP4, GLTPD2, TMX2-CTNND1, RFK, NUP42, AHCYL1, FOXD3-AS1, TEN1, ARG1,
YPEL2, SMCO4, TAF3, LPIN3, LTBP2, ENSG00000281938, FAM222A, AC005280.1, GSPT1, LITATS1, HMMR, IMPA1, PTMA, MKNK2, AD000671.3, AFG3L2, ENSG00000264630, LURAP1L, HDAC5, TRGV7, ORC3, SLU7, PIERCE2, LIM2, SH2B1,
ENSG00000251131, RHEX, TGS1, TBCK, LOC124904048, DGCR8, TYMS, NMNAT1, KHDRBS1, LINC01012, MBL2, LOC124907725, EXOC1, PTGES3L, PTPN14, MIR9-3HG, PCBP1-AS1, TOPORS, DHX8, MLXIP, TMEM138, TEX9, ZNF773, LDHA, SNORD25,
HMGCS1, CHD9, SCG3, TBC1D1, ENSG00000273171, OSBP, ZNF398, PPP3R1, MAN1A2, UNC79, EFHD1, SNORA57, APC, MAP3K7, PTPRG, DTX4, NCBP2AS2, CLIC4, TNFSF13, NIPBL, NSMCE4A, ENSG00000282827, TMEM161B, SCTR-AS1, ARHGAP12,
AC020656.1, CCDC122, MIIP, SEMA3G, SSU72-AS1, ENSG00000188002, FRY, FSTL3, DEPDC5, NUFIP2, SCCPDH, ZZZ3, ENSG00000267002, SNRPD3, LTA4H, DTD2, TBC1D16, SP5, SLC27A2, HSPE1, LOC101929270, JPX, BICRAL, SLC25A15, NFYC,
PRPF4, ZC3HC1, ENSG00000279259, SLC17A9, ACOT13, PIGU, ENSG00000255432, CCDC13, LCN8, NBPF11, FZD5, AP000781.1, ENSG00000242198, LINC02068, RPL9, RPA1, SNHG25, SLC36A1, KPNA4, RPS2P46, AC090229.1, LINC02481, HSP90AB1, GANC, ORC5,
TM2D3, GRAMD4, ENSG00000237854, STUB1-DT, BPHL, AL132711.1, PRR3, AL008718.2, COXFA4L3, DNM2, UBE2D4, VWC2L, STX18-AS1, ARID1B, MTERF4, ENSG00000258677, AC010198.1, CHLSN, ENSG00000258704, IGDCC3, ARID2, PTPN11, R3HDM2, TARDBP, CYREN,
RNASEH2C, ENSG00000279423, PIGM, CLN8, ENSG00000249262, STK10, ILK, SLC7A5, ACTG1, FOXJ1, SUN2, ELF1, UBE2E3, ZNF385C, SENP5, PSMC3, ENSG00000283245, RLF, ZNF518A, ZNF490, TMEM165, MIR1915HG, TMCC1, FLJ38576, TSPEAR-AS1,
HSP90AA1, SNORA21, DCUN1D5, IL5, ZBTB45, TAF1C, SEL1L3, ZNF487, TBX10, CPLX2, RRM1, HMGN3-AS1, SLC25A10, SMIM26, SYTL1, GGA1, PDE4C, ORC1, SPAG1, LOC124900399, RNA5S11, HSD17B1-AS1, AC134772.1, UBE2L3, ENSG00000260420,
IFT38, BAMBI, FPR1, DDOST, ZNF408, CARTPT, RGS4, SPAST, ZNF84, ENSG00000263934, CTSA, ZNF841, STIM1, MAD1L1, TM4SF19-AS1, NMRK1, FBXO34, RSRP1, CDK12, MCM8-AS1, PAQR9, BRI3, POLR3F, AK2, BTG2-DT,
LRRD1, HIVEP2, TNRC6B, LHX3, BCDIN3D-AS1, ARFGAP3, SLC49A3, ENSG00000268173, NFIC, COPS5, HSPA4, NSMCE3, ENSG00000267340, STAT4-AS1, THAP12, CENPV, SSNA1, ENSG00000182621, ZNF250, GET1, AC026691.1, COPS4, CT62, IL1RN, PAH,
ENSG00000269590, TAB1, ERCC6L2-AS1, ENSG00000271784, GSTA4, FRG1, LPGAT1, PABPN1, AATF, YWHAE, TAF11, ENSG00000218617, DENND2B, AKAP8, ZNF236-DT, PITPNA, AFP, AFMID, DDX18, OLFM1, RNVU1-14, ENSG00000242073, AL356488.2, ROMO1, PAQR8,
RPL36A, PTER, TDRKH, ADM, AMMECR1L, LINC01767, MAP4K1, ENSG00000231909, ELP3, NDUFA13, CENPE, BRPF3, RAPH1, SIRT6, ENSG00000265257, UICLM, PDP1, IL17RB, SLC1A5, PAQR9-AS1, REV3L, UBB, LOC124904686, RDH11, MIR4437,
AC092279.1, TXNDC5, SLC31A2, SEMA4B, HIVEP1, JAML, ZNF333, GLUD1P2, CWF19L2, ZNF528-AS1, PHTF1, ABCF1, NCEH1, R3HCC1L, SKI, FCGR2A, ENTPD4, URGCP, OPLAH, SPRY1, STN1, BLTP3B-DT, ENSG00000272617, ENSG00000276302, NIPSNAP1,
CLEC16A, ALKBH2, SERPINA5, IGFBP1, PLEKHM1, ARFGAP1, SPC25, PSMD2, HES6, LINC00216, ENSG00000253477, MYO5C, MRPL39, NGFR, SCAF1, NPR1, BAIAP2-DT, ENSG00000235084, AC005696.1, USPL1, ADCK2, ANAPC2, SFXN4, MIR22HG, ENSG00000234535,
CLP1, ANKRD24, OLA1, AC005786.2, TTC28, ZNF354A, ENSG00000258620, YIF1A, TOB2, TMEM9B, EPB41, COX10-DT, BRI3BP, TAF2, DOCK7-DT, ZNF180, FUZ, GTF2IRD1P1, TBC1D13, LINC03065, HIPK3, ARHGEF17-AS1, ELL, TFIP11-DT, CCAR2,
KRTAP3-1, ZGPAT, HECTD1, MAGOHB, APOBEC3G, IL9RP4, SKIC8, GNE, HAUS4, CDC42EP4, TXNL1, CLASP1, RPL22L1, OSTF1, SIRT1, CD247, AP3M2, EMC8, COIL, DRC9, GEMIN5, GLYCTK, SLC2A3, MIR153-1, GINM1,
HEXA-AS1, RNU2-17P, STK38L, BEX1, TOB1, NDUFB10, TRAPPC14, HIKESHI, WFDC3, LAMTOR4, DBP, ZNF674, VESTAR, SPATA20, TMA16, PET117, TAF1B, SHANK2, ING5, EIF2A, SFXN3, REL, CYGB, C2CD5, UBE2D2,
SNHG33, PTPN21, DLL3, RAB17, AL138895.1, CAAP1, SLC16A6, NLK, CEBPG, GLB1L, NPM3, FMR1, MEF2A, CD59, AC138932.2, SUPT5H, FBXW7, ABCC3, HEXD, AC016405.2, CCDC83, ENSG00000236200, KIF13B, AP4M1, BACE1,
RNU6-433P, THEM6, AC026202.3, AC004908.2, NOXA1, ENSG00000214265, ENSG00000283580, HILPDA, C8orf76, Z97653.1, CNPPD1, CBX5, ENSG00000256925, GBX2-AS1, ZNF444, GINS3, ENSG00000246898, COPZ1, SLC26A6, H3-3A, NLRC5, METTL22, RIBC2, GUSBP11, CHST10,
LTO1, MAZ, CD8A, LINC01411, TGIF1, PFKFB4, ATP6V1C1, ENSG00000277653, ADPGK, SMIM14, C7orf25, SYMPK, RMRP, ATP6V0D1-DT, CAND1, TRIM24, NDUFS6, YTHDF2, SLC44A3-AS1, RNF139, TZMP1, ARHGAP29, MAGIX, MSTO1, KIFC2,
ZZEF1, SOX9-AS1, OGFOD2, AC003102.1, CFAP68, EEFSEC, ARHGAP22, FAF1, ORAI3, ZNF778, CPNE3, CASZ1, DBT, MLYCD, SGSM2, ENSG00000243024, CHP1, FCHO2, CNBP, SBDSP1, ARPC1A, RPE, AC142472.1, ACSL4, RPL36,
LRRC8D, AP000769.2, SDHAF3, LOC100128362, RNASEH2B, EPAS1, PFKFB3, RUFY4, CYB561A3, NENF, ZFYVE16, FAM131B-AS2, TSPYL2, RNASET2, ANAPC15, CASP8AP2, ASPHD1, NKD1, ENSG00000164053, POLR3K, DCUN1D3, SLC39A3, RHOB, GNG4, N4BP2L1,
LINC02897, MARCHF4, GK5, CTH, LEMD3, DRC8, Z93930.3, AC007881.3, CTSH, NFIX, PGBD1, KMT5B, EIF2AK4, NXN, DMKN, ENSG00000274874, MTHFS, PLEKHJ1, TVP23C-CDRT4, FRAT2, SHLD2, PDGFB, DNAL1, ADAM28, ENSG00000272894,
VPS54, EXD1, AFAP1, TULP4, LINC00933, PDIA4, SSTR5-AS1, AC104521.1, ENSG00000247317, ENSG00000273299, PCCB, RPL37, WARS2-AS1, ARPC4, ENSG00000283590, MRPS24, HNRNPU, GGH, ENSG00000124593, ENSG00000256861, PLA2G4D, ENSG00000261459, AL139424.1, COMMD8, PCDH9,
SSTR5, FOSL2, ST6GALNAC2, ABCF3, ENSG00000272869, TGDS, MCMBP, GMPPB, PRKCA, PGM2L1, UCHL3, AL139120.1, NFS1, ZNF668, ZFTRAF1, MBLAC2, HDLBP, AC008608.2, KRABD2, APH1B, AL161938.1, AL020996.1, ENSG00000244167, TEFM, RPL26L1,
AACS, HILPDA-AS1, LEF1-AS1, BSG, STX3, PPP6C, ZNF844, PDE4D-AS1, RNA5SP60, LEPR, FEM1C, HMGCR, ENSG00000215154, PIAS4, ENSG00000258982, PKN1, POLM, ZHX1, HK2-DT, CLCN6, NFKBIA, LYSMD3, PHF20, COMMD9, BNIP1,
ZNF134, SYT4, RWDD3-DT, RPS6KA3, MAGI1-IT1, RPP40, ELAPOR1, ATP5MJ, ELFN1-AS1, CENPT, RPP25L, C8B, RPL9P14, WDR70, CHSY1, TSPAN3, ACTN4, SMPD3, GSTCD, MAFK, ENSG00000229947, LINC02008, OARD1, ZNF319, AKAP10,
XPNPEP1, WDR11-DT, TMEM140, UBR1, AC137590.2, POM121L2, RP9, RNU1-1, ZNF554, ENSG00000226747, SHROOM1, GXYLT2, ENSG00000234690, OXA1L, NR1H3, ENSG00000259424, YLPM1, TACR1-AS1, GNA12, DYNC1LI2-DT, AK6, ENSG00000272298, LRRC71, UGT2B10, ZNF484,
PDE5A, FMNL3, RPL23, ZNF350, GLS2, PORCN-DT, UBE2F, SETBP1, ZNF622, OSTC, NXT2, FRG1BP, VPS13D, HAGH, TNFRSF12A, PVR, EIF4A2, CHMP4C, EHD4, TMT1B, ESRRA, WASHC2FP, STAT3, PPP1R15A, MRFAP1L2,
CD58, PKD1P6, VRK1, LEFTY1, ENSG00000245322, DDX51, GGT7, SYT9-AS1, SLC41A3, IPO11, PNRC1-DT, PARK7, GADD45B, AP001432.1, EXOG, TAOK2, CUL1, S100PBP, GOSR1, SEC1P, STAG1-DT, RPS26P9, FKTN, ITIH2, HBP1,
EMC1, PRDX4, SYT5, AGGF1, RNVU1-15, CASTOR1, SLC3A2, DNER, ENSG00000256632, IKZF5, AKR1A1, SEPTIN7P1, LINC02764, LINC01586, BTG3, GTPBP3, RNF123, ENSG00000272721, ENSG00000249240, RNA5SP477, DDX39B-AS1, RGS3, PCK1, C4BPB, NUP107,
CALM2, RPN2, MAGOH-DT, NEUROD4, AC009163.7, ETFRF1, FAM13A, FNIP2, SMG9, RGCC, TRBV14, TMEM141, SPRED1, IER5, ENSG00000230952, GPI, AC100778.3, ZNF37A, EGLN2, ZSCAN16, ZWINT, NBEAL2, KDM4C, RAB5B, ASGR1,
PTPRM, CIDECP1, FRG1HP, ABHD14B, NUF2, TTLL1, NBPF15, SEMA4G, UQCC4, LNCTAM34A, ENSG00000274430, DGKD, BBS12, PIK3C3, KANK1, DOCK6, CCDC88A, PIK3CB, CTSO, GPS2, POLR2L, SPACA6, CD24, INTS13, LAMC1,
TBX6, CCDC91, TBC1D8, MRPL48, KMT5A, ENSG00000271855, E2F3, SLC4A11, SOS2, VWA7, FUS, ST6GALNAC6, ANAPC16, KIF1B, FAM135A, ZNF579, TMCC1-DT, ENSA, GFOD2, HGD, AC103724.3, SEC22A, EBF4, SEC61A1, PAM16,
ZNF445, CRYBG3, CCDC175, SCARB1, TIRAP, RANBP3, LSM2, TACO1, H1-10, PON2, SH3BP1, HOXA4, CATSPERG, AQP6, SENP1, AC009133.4, PTPRA, KCNQ2, CRTC3-AS1, CTU2, IRF2BPL, ENSG00000196605, RCC1, AC022364.1, AGA,
CDC42EP1, SKP1, NUDT3, IPO13, TSFM, INTS11, EWSAT1, MOCOS, AC007250.1, CHID1, METTL14-DT, BCL2L12, BMP4, MIR194-2HG, MTMR9, FOXO3, FNDC3B, SLC27A5, IGF2BP2, ENSG00000257355, RNASE11, CKLF, PRKAB2, PANX1, TMEM177,
ARL2BP, ADAR, LOC124903629, ZBTB22, TAOK1, SLC5A2, RMND5A, RPL26L1-AS1, ENSG00000269921, PDXDC1, SNORA50C, ZDHHC6, ADAM29, GPALPP1, NARS1, STPG1, ZNF461, ENSG00000267422, GRIN1, SMARCE1, IFFO1, MAD2L1BP, MEIS1, UBXN2B, AC092720.1,
JKAMP, AL390294.1, DNAJC3-DT, TMEM179, PPAN, RPS23, ERCC1, ENSG00000269095, ENSG00000259687, MIR1538, AL136301.1, LPAR6, MRPS17, MRPL3, ASB1, RPS10, EIF4G2, MRPL44, RPL30, RBMX, SETDB1, ZFAND1, SORBS3, SRRT, QTGAL,
ANKRD36, ZBED8L, NAE1, ENSG00000231113, TMEM200A, HAUS5-DT, TM9SF3, EIF3E, ITGA9-AS1, ENSG00000273184, NUS1, TAF5L, PLPP6, SLC8A2, NT5E, MRPL34, RAB3IL1, PLD6, ZNRF3, MED24, HCG27, KCTD2, RAP1GDS1, IVNS1ABP, ENSG00000267475,
AC016773.1, DHX33, GBE1, ENSG00000232874, ESPN, ELOA, RPS20, YWHAH, UBE2S, ADCY9, RNF145, RAPGEF3, MPG, YY1, ENSG00000278400, HIP1, KDSR, DDX56, ENSG00000280129, LPGAT1-AS1, BX284668.6, NANS, HELQ, ASTE1, MAP3K5,
GRM2, CDR2, SNORD54, ZNF219, SLC30A1, NAT8, TXLNG, PAFAH1B3, FAM120C, STAT1, ENSG00000233246, MLKL, SIN3A, PHF19, GUCY1A2, NCK1-DT, FBXL18, SNX24, PCAT7, RBBP6, PEG10, DNAJA2, SWAP70, NOP14, KIAA0586,
LOC107986277, APPL2, SLC25A42, RPL28, CACNB3, SUPT20H, ZNF721, MAP4K5, CTNNB1, FSIP2, RANBP3-DT, SPAG4, TKFC, TMEM259, IQGAP1, MICAL2, CCDC88C, ENSG00000274605, TMEM41A, SERGEF, RPS4X, FBXW9, CNOT10, C1QL1, GRIA2,
HEATR1, TNNI3K, EEF1A1P23, NORAD, ENSG00000279584, NDST2, BOD1L1, CDIP1, RHOG, DCLRE1C, SVIL, STX18, TMEM220, DCAF11, CDK5RAP3, ENSG00000272933, MBNL1, CCT6P3, AC114401.1, CKS2, FILIP1L, YME1L1, STOML1, APOE, UCHL5,
AC009133.2, PEG3, AC069213.1, ACBD7, CCNB2, MTNAP1, ACOT7, LOC102724594, SPTLC2, SMIM19, DDX41, HEATR5A, NOL10, SRPRA, LOC100422188, PPP6R2, YPEL3, EIF5A2, VAMP5, NBPF1, ZFAT, ENSG00000273154, UBA6, LGMN, BPIFB2,
MRPL9, CDK1, MRPL20, BCAR1, ARPC2, BCL2L13, PPID, PARG, SLC25A3, ZDHHC3, CBR3-AS1, ENSG00000239828, BRIP1, NUDT7, ACACB, CXCL12, ARRDC1, EXOC6B, AMPD2, DNAJC25-GNG10, PITHD1, HMOX1, SLC2A1-DT, SEC23IP, GGACT,
SRFBP1, NDUFA10, DDX49, SGPL1, TRAPPC1, KIF16B, WDR75, EPS8, PROSER2-AS1, ANGPTL8, TPRKB, DENND4A, PHLDB2, ENSG00000154874, PPL, VARS2, LSG1, EXOSC7, HDAC3, TSR1, SIGIRR, ALCAM, AC139530.1, NUDT16, LSM11,
ANKFY1, WRN, AFF4-DT, WDR11, ENSG00000283515, ARF3, TSPAN12, CCT6A, BTBD1, AC008897.2, ARFGEF3, CCNDBP1, LOC100505942, METTL27, CTBP1, MAFB, MIR4716, ENSG00000272663, UNC45A, RNU5B-1, ATF7, CRLS1, CENPU, ENSG00000270604, TMC8,
RPL23AP21, STRN, INTS2, SLC39A11, LIN37, ENSG00000260714, NGRN, SNORD43, FGFR1OP2, ATP23, AC110769.2, TPCN2, TMEM147, KLHDC10, DHRS11, EOLA2-DT, RPL12, NUTM2A-AS1, ZBTB25, GPR6, CPSF3, STK3, RHBG, AC007780.1, SPRYD7,
ENSG00000237301, ITPR1, FAM3B, MAP2K2, PIP4P1, IFNGR1, GNPAT, SYNE3-AS1, MYBL2, WDR82, HDAC4-AS1, EHMT2, AL161785.3, HSD17B7P2, SLCO4A1-AS1, CFAP410, FN3K, CHD1L, TSTD3, NHP2, CUX1, ENSG00000280607, PSMC3IP, THAP10, DYNC2LI1,
CASC3, DGKK, DNAAF9, MED15, ZNF337-AS1, OXSR1, ZNF236, CYP27A1, CSTF1, AL359397.1, DDX46, MOB4, ESYT2, HNRNPUL1, ENSG00000276678, LGALS8-AS1, TRAF6, ENSG00000259827, PKIG, TSG101, CHD1, NLRC4, EPHB3, S100A2, INPP5D,
BCL6, SCNN1D, RPS19BP1, USP10, TMEM256, SEMA4C, PLBD2, ATP6V1D, NEK11, SEZ6L2, RAD50, CAMLG, TERF2, ESF1, SLC35D2, PPARD, ATP5MC3, ELF3, MRPS33, FTSJ3, CAMK2N1, PSMG4, NAXE, MRPS25, ZFAND2A,
PARPBP, ACVR2A, IFT46, ENSG00000261054, SLC2A9, TNFRSF10C, SULT1C2, TRAPPC12, HINT1, ZNF670-ZNF695, AL354861.3, ZNF205, NGEF, GABBR2, DNAJC11, CDC42EP2, LOC124903931, PTDSS2, ENSG00000234509, MIR3180-4, ARRDC3, SP6, IL17RC, LINC01960, S100A16,
SPTAN1, MAP1LC3B, SEPTIN9, ANKRD27, IRF2BP2, ENSG00000235944, AC111149.2, RTN4RL1, WDR36, ZNF644, CDKL1, AC017083.1, UGDH-AS1, MYC, DCTD, CCDC102B, ZNF771, ENSG00000256948, FRK, NSUN5, SLC38A6, FUT4, EXD3, SLC33A1, RND3,
TKT, EFNB1, APTX, ENSG00000203761, NQO1, DPY19L2P3, LACTB2-AS1, PPA1, VPS4A, AC012306.2, ZNF48, SORD2P, NDUFAF1, CSKMT, LINC01558, EDF1, DDX47, STAT6, CCDC125, LINC01607, CYP2D6, SNX1, MIR320A, MMUT, RBM28,
ENSG00000260018, AC016738.1, WDR43, MGAT4A, AC145207.7, C6orf52, RPS2, HAAO, ENSG00000228933, MRPL17, CTTN, TRPC7, PDCD2L, MCU, SPRING1, CHRNA4, ZNF544, NUP133, MXD3, CCDC13-AS1, TTC33, SOX13, SH3TC1, EFHC1, MAFG,
FBXO28, ENSG00000273345, NKAIN4, ENSG00000256206, PIM3, EIF2D, FNBP4, AL132801.1, C1RL, CIMIP2C, ARF5, TRIM25, WAPL, DPF2, PRSS12, ELAVL1, ARMH3, KANSL1, BAIAP2L2, TMF1, ENSG00000231703, ENSG00000256966, H1-4, NME1, LINC01635,
MIR5588, GCC2-AS1, MRPL30, PMP22, C1QL4, USP3, PSMD6, ALDOA, DANCR, ENSG00000231196, CASTOR2, ZBTB49, AC245014.3, CEP44, ZNF362, CDC25C, SLC22A11, DAPK2, TSACC, ADAT2, VAC14, AC016257.1, RRP8, AL451085.1, LINC03011,
RADX, FAM107B, ADAMTS17, SNORD26, IFI30, CNOT3, SLC46A1, KIF23-AS1, ENSG00000166848, ZNF816, SOD2, ENSG00000227540, APMAP, ENSG00000238123, SAYSD1, POLE2, MCPH1-DT, ZCCHC14, ENSG00000238279, ARHGDIA, ZNRF2, AGK-DT, LYPD5, SYS1, ID2-AS1,
MCTS1, UBASH3B, TIMM8B, HEXA, PAXBP1, CPD, PSD, RNF168, DSTYK, PRDM9, TIMP3, CHMP1B, PRODH2, RTF2, NOL4L, PCBP1, H3C12, LIPT1, COA6, R3HDML-AS1, SBF2-AS1, ENSG00000260282, GPR162, DNAJC8, H2AJ,
AC008572.1, AFF1, ENSG00000240063, COMMD2, PRPSAP2, MINDY2, MAGOH, NUDT16L1, IFIT5, ENSG00000225880, CA2, DDX11L10, ZDHHC1, FBXO30, ELP1, HADH, SLC25A23, CDC42, EIF3I, SDHD, CEP290, BCL7B, ZNF767P, DIS3L, TRIM36,
NCAPG, SCO1, LOC105369147, MPIG6B, GALT, CA8, EIF3F, GTF2F2, PTK2, AC009097.4, ENSG00000254678, PKN2, RO60, ENSG00000262660, MLLT1, ARHGAP21, PPIH, AC073283.2, EOGT, IRF1, CEP19, WNT10A, LINC01902, SLC37A2, CLDN15,
TXNRD2, WDR35, HDAC7, FBXO6, PDCD7, EEF1A1P45, ZNF609, ABT1, HPCAL1, DHX32, UBR7, ENSG00000227110, ENSG00000226580, TBX3, STMN3, HEY2-AS1, TRPV3, RN7SL525P, ENSG00000180385, ZNF862, ZNF816-ZNF321P, TTC23L-AS1, ENTPD6, MED15P9, CIAO3,
ENSG00000226900, AL356652.1, SMG1P3, TFIP11, CAPRIN2, TGFA, MRPS10, MIR7-3, GPR108, UTP18, MRPL38, UTP25, ALDH1L1-AS2, XRN1, RNF115, SMARCAD1-DT, ENSG00000260404, DRAM1, CAB39, EFL1, PRELID1, EID2, AL080276.2, TMEM268, HSPB1,
ENSG00000237004, NKAPP1, TSPAN1, LIMK2, GRINA, LINC03064, ZNF212, ENSG00000253257, PGBD4, PRICKLE3, SGK1, FBN3, SEC11A, SFT2D2, TOP3B, ECI2, FIS1, ODC1, ENSG00000238150, C1orf50, HNF4A-AS1, DRC2, OPA1, RPSA, GLMP,
LOC101928053, JDP2, TRMT10B, GPR19, SMARCC2, ENSG00000245468, RAPGEF6, POLR1H, RANBP6, MIR5707, LRRC57, AKAP2, TRIM32, DIO1, ENSG00000278050, SMC2, LINC02226, CPLANE2, AFDN, ENSG00000251161, CDK5RAP1, ACTB, AC084125.1, ASF1B, SRRM1,
AC005229.4, STYXL1, PACS2, TPM4, PHYHD1, HM13, CAPG, SPEN, KPNA1, PSMD12, LOC105371083, UBXN2A, RPS16, ARMC1, LONRF1, LINC00240, LINC01128, TTC12, TNFRSF14, CPEB4, TMC7, RNY3, KLHL18, FZD6, SDCBP,
DYM, UBE2J2, SNX8, PTEN, ACP1, SRSF7, AGPAT3, FAM169A, SPIRE2, ZNF468, COA7, TIGD1, HJV, GAREM1, ENSG00000268230, NIT1, PART1, F2, NOTUM, PACSIN2, NABP1, RIOK1, LINC01572, RANBP9, KCNK12,
ENSG00000278963, KBTBD11-OT1, SQSTM1, AL365356.4
